negative regulation of MAP kinase activity (GO:0043407)
Danio rerio, FishEnrichr library GO Biological Process GeneRIF Predicted zscore

Set type: genes predicted for the term from their co-expression with genes already linked to it

Genes (115):
- acvr1l (activin A receptor, type 1 like)
- akap12b (A-kinase anchoring protein 12b)
- anln (anillin, actin binding protein)
- apela (apelin receptor early endogenous ligand)
- asb11 (ankyrin repeat and SOCS box containing 11)
- atp2b1a (ATPase plasma membrane Ca2+ transporting 1a)
- aurka (aurora kinase A)
- axin1 (axin 1)
- brd2a (bromodomain containing 2a)
- ccnb1 (cyclin B1)
- ccnb2 (cyclin B2)
- ccnd1 (cyclin D1)
- ccne1 (cyclin E1)
- cdc25b (cell division cycle 25B)
- cdk9 (cyclin dependent kinase 9)
- cdt1 (chromatin licensing and DNA replication factor 1)
- chd7 (chromodomain helicase DNA binding protein 7)
- chd8 (chromodomain helicase DNA binding protein 8)
- cnot8 (CCR4-NOT transcription complex, subunit 8)
- ctbp1 (C-terminal binding protein 1)
- ctcf (CCCTC-binding factor (zinc finger protein))
- ctnna1 (catenin alpha 1)
- ctnnb2 (catenin, beta 2)
- cxcr4a (C-X-C motif chemokine receptor 4a)
- cyp11a1.1 (cytochrome P450 family 11 subfamily A member 1, tandem duplicate 1)
- ddx27 (DEAD-box helicase 27)
- ddx39ab (DExD-box helicase 39Ab)
- desi2 (desumoylating isopeptidase 2)
- dkc1 (dyskerin pseudouridine synthase 1)
- dtl (denticleless E3 ubiquitin protein ligase adapter)
- dvl2 (dishevelled segment polarity protein 2)
- eif4ebp3l (eukaryotic translation initiation factor 4E binding protein 3, like)
- elavl1a (ELAV like RNA binding protein 1a)
- epb41l5 (erythrocyte membrane protein band 4.1 like 5)
- esco2 (establishment of sister chromatid cohesion N-acetyltransferase 2)
- etv4 (ETS variant transcription factor 4)
- ezh2 (enhancer of zeste 2 polycomb repressive complex 2 subunit)
- fbl (fibrillarin rRNA 2'-O-methyltransferase)
- fgfr1a (fibroblast growth factor receptor 1a)
- foxh1 (forkhead box H1)
- galnt3 (UDP-N-acetyl-alpha-D-galactosamine:polypeptide N-acetylgalactosaminyltransferase 3 (GalNAc-T3))
- gdf3 (growth differentiation factor 3)
- gdf9 (growth differentiation factor 9)
- gle1 (GLE1 RNA export mediator)
- gna13b (G protein subunit alpha 13b)
- gspt1l (G1 to S phase transition 1, like)
- hcfc1a (host cell factor C1a)
- hdac1 (histone deacetylase 1)
- her5 (hairy-related 5)
- her7 (hairy and enhancer of split related-7)
- id1 (inhibitor of DNA binding 1, HLH protein)
- irag2 (inositol 1,4,5-triphosphate receptor associated 2)
- kif5ba (kinesin family member 5B, a)
- lbr (lamin B receptor)
- lpar2b (lysophosphatidic acid receptor 2b)
- med24 (mediator complex subunit 24)
- mych (myelocytomatosis oncogene homolog)
- nanog (nanog homeobox)
- ncapd2 (non-SMC condensin I complex, subunit D2)
- ncaph (non-SMC condensin I complex, subunit H)
- nipblb (NIPBL cohesin loading factor b)
- nolc1 (nucleolar and coiled-body phosphoprotein 1)
- nucleolin (nucleolin multifunctional protein)
- orai1b (ORAI calcium release-activated calcium modulator 1b)
- pak4 (p21 protein (Cdc42/Rac)-activated kinase 4)
- panx1a (pannexin 1a)
- pard3ab (par-3 family cell polarity regulator alpha, b)
- pcna (proliferating cell nuclear antigen)
- pip5k1aa (phosphatidylinositol-4-phosphate 5-kinase, type I, alpha, a)
- plrg1 (pleiotropic regulator 1)
- polm (polymerase (DNA directed), mu)
- porcnl (porcupine O-acyltransferase like)
- pou5f3 (POU domain, class 5, transcription factor 3)
- ppfia1 (PTPRF interacting protein alpha 1)
- prmt6 (protein arginine methyltransferase 6)
- rac1a (Rac family small GTPase 1a)
- racgap1 (Rac GTPase activating protein 1)
- rarab (retinoic acid receptor, alpha b)
- ret (ret proto-oncogene receptor tyrosine kinase)
- ror2 (receptor tyrosine kinase-like orphan receptor 2)
- ryk (receptor like tyrosine kinase)
- sae1 (SUMO1 activating enzyme subunit 1)
- sall4 (spalt-like transcription factor 4)
- slc16a1b (solute carrier family 16 member 1b)
- slc16a3b (solute carrier family 16 member 3b)
- slc43a1a (solute carrier family 43 member 1a)
- smad5 (SMAD family member 5)
- smarca4a (SWI/SNF related BAF chromatin remodeling complex subunit ATPase 4a)
- smarcc1a (SWI/SNF related BAF chromatin remodeling complex subunit C1a)
- smyd5 (SMYD family member 5)
- snai1a (snail family zinc finger 1a)
- snu13b (SNU13 homolog, small nuclear ribonucleoprotein b (U4/U6.U5))
- snw1 (SNW domain containing 1)
- sox11b (SRY-box transcription factor 11b)
- sox19a (SRY-box transcription factor 19a)
- sox3 (SRY-box transcription factor 3)
- sp5l (Sp5 transcription factor-like)
- spns1 (SPNS lysolipid transporter 1, lysophospholipid)
- ssrp1a (structure specific recognition protein 1a)
- stm (starmaker)
- tbp (TATA box binding protein)
- tbx16 (T-box transcription factor 16)
- tcf3a (transcription factor 3a)
- tdgf1 (teratocarcinoma-derived growth factor 1)
- tnpo2a (transportin 2a)
- tor1 (torsin family 1)
- tp53 (tumor protein p53)
- ttk (ttk protein kinase)
- uhrf1 (ubiquitin-like with PHD and ring finger domains 1)
- vangl2 (VANGL planar cell polarity protein 2)
- vgll4l (vestigial like 4 like)
- vox (ventral homeobox)
- vrtn (vertebrae development associated)
- wdr18 (WD repeat domain 18)
- znf574 (zinc finger protein 574)
